# aryldialkylphosphatase activity

Organism: Rattus norvegicus
Source: Gene Ontology annotations
Aspect: molecular function
Evidence codes: IBA biological aspect of ancestor; IDA direct assay; IEA electronic annotation; ISO sequence orthology; ISS sequence or structural similarity

Catalysis of the reaction: aryl dialkyl phosphate + H2O = dialkyl phosphate + an aryl alcohol.

Genes annotated directly (2):
- Pon1 (paraoxonase 1): enables, IDA PMID:11015468; IDA PMID:16214326; IEA; ISS; 2 more
- Pon3 (paraoxonase 3): enables, IEA

Identifier: GO:0004063
Synonyms: aryltriphosphate dialkylphosphohydrolase activity
Parent terms: is a phosphoric triester hydrolase activity
